# Crouzon syndrome-acanthosis nigricans syndrome ORPHA:93262

Organism: Homo sapiens
Source: Enrichr library Orphanet Augmented 2021
Set type: genes associated with a disease
Resource: http://www.orphadata.org/

Genes (101):
- ENAH (ENAH actin regulator)
- CASKIN2 (CASK interacting protein 2)
- LIFR (LIF receptor subunit alpha)
- PTPRU (protein tyrosine phosphatase receptor type U)
- RBFOX2 (RNA binding fox-1 homolog 2)
- LRIG3 (leucine rich repeats and immunoglobulin like domains 3)
- ERBB3 (erb-b2 receptor tyrosine kinase 3)
- GPC1 (glypican 1)
- CMTM4 (CKLF like MARVEL transmembrane domain containing 4)
- FGFR3 (fibroblast growth factor receptor 3)
- SYT7 (synaptotagmin 7)
- LRP4 (LDL receptor related protein 4)
- LRP11 (LDL receptor related protein 11)
- FAT1 (FAT atypical cadherin 1)
- SEMA3F (semaphorin 3F)
- YAP1 (Yes1 associated transcriptional regulator)
- ARHGAP39 (Rho GTPase activating protein 39)
- PTPN21 (protein tyrosine phosphatase non-receptor type 21)
- GNA11 (G protein subunit alpha 11)
- SPTBN2 (spectrin beta, non-erythrocytic 2)
- DLG5 (discs large MAGUK scaffold protein 5)
- SHROOM3 (shroom family member 3)
- C2orf72 (chromosome 2 open reading frame 72)
- EPB41L4B (erythrocyte membrane protein band 4.1 like 4B)
- SRRM3 (serine/arginine repetitive matrix 3)
- COL4A5 (collagen type IV alpha 5 chain)
- EGFR (epidermal growth factor receptor)
- CGN (cingulin)
- ADCY6 (adenylate cyclase 6)
- NR2F6 (nuclear receptor subfamily 2 group F member 6)
- CKB (creatine kinase B)
- DSP (desmoplakin)
- FGFR2 (fibroblast growth factor receptor 2)
- KCTD3 (potassium channel tetramerization domain containing 3)
- AFDN (afadin, adherens junction formation factor)
- RAP1GAP (RAP1 GTPase activating protein)
- LRP5 (LDL receptor related protein 5)
- DDR1 (discoidin domain receptor tyrosine kinase 1)
- SEZ6L2 (seizure related 6 homolog like 2)
- MID1 (midline 1)
- TEAD3 (TEA domain transcription factor 3)
- TOM1L1 (target of myb1 like 1 membrane trafficking protein)
- UNC5B (unc-5 netrin receptor B)
- TEAD1 (TEA domain transcription factor 1)
- NCKAP1 (NCK associated protein 1)
- SHROOM2 (shroom family member 2)
- AIF1L (allograft inflammatory factor 1 like)
- MAL2 (mal, T cell differentiation protein 2)
- DAB2IP (DAB2 interacting protein)
- PCDH1 (protocadherin 1)
- SOX9 (SRY-box transcription factor 9)
- SOWAHB (sosondowah ankyrin repeat domain family member B)
- MAPK15 (mitogen-activated protein kinase 15)
- IGSF3 (immunoglobulin superfamily member 3)
- AC007325
- BCAR1 (BCAR1 scaffold protein, Cas family member)
- MMP15 (matrix metallopeptidase 15)
- TJP1 (tight junction protein 1)
- NGEF (neuronal guanine nucleotide exchange factor)
- CPE (carboxypeptidase E)
- CXADR (CXADR cell adhesion molecule)
- MYH14 (myosin heavy chain 14)
- CELSR2 (cadherin EGF LAG seven-pass G-type receptor 2)
- GAREM1 (GRB2 associated regulator of MAPK1 subtype 1)
- COBL (cordon-bleu WH2 repeat protein)
- RTKN (rhotekin)
- ZNRF3 (zinc and ring finger 3)
- TMEM54 (transmembrane protein 54)
- WNK2 (WNK lysine deficient protein kinase 2)
- GPT2 (glutamic--pyruvic transaminase 2)
- AMOTL2 (angiomotin like 2)
- OBSL1 (obscurin like cytoskeletal adaptor 1)
- PLEKHH1 (pleckstrin homology, MyTH4 and FERM domain containing H1)
- SEPTIN8 (septin 8)
- C1orf226 (chromosome 1 open reading frame 226)
- MAGI1 (membrane associated guanylate kinase, WW and PDZ domain containing 1)
- CKMT1A (creatine kinase, mitochondrial 1A)
- ASS1 (argininosuccinate synthase 1)
- SCARA3 (scavenger receptor class A member 3)
- MTSS2 (MTSS I-BAR domain containing 2)
- ID1 (inhibitor of DNA binding 1)
- CEP170B (centrosomal protein 170B)
- PACSIN3 (protein kinase C and casein kinase substrate in neurons 3)
- INPP5J (inositol polyphosphate-5-phosphatase J)
- ERBB2 (erb-b2 receptor tyrosine kinase 2)
- PLXNB1 (plexin B1)
- DHCR24 (24-dehydrocholesterol reductase)
- PTPRF (protein tyrosine phosphatase receptor type F)
- ARHGEF16 (Rho guanine nucleotide exchange factor 16)
- NOS1AP (nitric oxide synthase 1 adaptor protein)
- CDS1 (CDP-diacylglycerol synthase 1)
- NHSL3 (NHS like 3)
- LAMA5 (laminin subunit alpha 5)
- LGR4 (leucine rich repeat containing G protein-coupled receptor 4)
- CAMSAP3 (calmodulin regulated spectrin associated protein family member 3)
- AGAP1 (ArfGAP with GTPase domain, ankyrin repeat and PH domain 1)
- UNC13B (unc-13 homolog B)
- EPB41L1 (erythrocyte membrane protein band 4.1 like 1)
- CKMT1B (creatine kinase, mitochondrial 1B)
- VWA1 (von Willebrand factor A domain containing 1)
- WWC1 (WW and C2 domain containing 1)
